Organism: Bos taurus
Source: Gene Ontology annotations
Aspect: biological process
Evidence codes: IEA electronic annotation

Genes annotated directly (2):
- SORL1 (sortilin related receptor 1): involved in, IEA
- TBC1D20 (TBC1 domain family member 20): involved in, IEA

GO term: positive regulation of ER to Golgi vesicle-mediated transport
Any process that activates or increases the frequency, rate or extent of ER to Golgi vesicle-mediated transport.
Identifier: GO:1902953
Synonyms: positive regulation of endoplasmic reticulum to Golgi transport; positive regulation of endoplasmic reticulum to Golgi vesicle-mediated transport; positive regulation of ER to Golgi transport; positive regulation of rough endoplasmic reticulum to cis-Golgi transport; positive regulation of rough endoplasmic reticulum to cis-Golgi vesicle-mediated transport; positive regulation of rough ER to cis-Golgi transport
Parent terms: is a positive regulation of intracellular transport; is a regulation of ER to Golgi vesicle-mediated transport
Regulates: positively regulates endoplasmic reticulum to Golgi vesicle-mediated transport
